Disease: X-linked cleft palate with or without ankyloglossia
Species: Drosophila melanogaster
Database: Alliance of Genome Resources disease annotations
Description: A cleft palate that has material basis in mutation in the TBX22 gene on chromosome Xq21.
Identifier: DOID:0060613
Synonyms: CPX; X-linked cleft palate; X-linked cleft palate and ankyloglossia
Parent terms: is a X-linked monogenic disease; is a cleft palate
Evidence codes: IEA electronic annotation

Associated genes (1):
- ocm (over compensating males): implicated via orthology, IEA based on TBX22 (Hsa), Tbx22 (Mmu)
